Relations of Homo sapiens EFS in curated interaction databases, through Pathway Commons

EFS interacts with ABI2 (IntAct/BioGRID) [PMID 25416956, 29892012, 31515488, 32296183]; ABL1 (IntAct) [PMID 17474147]; AGXT (IntAct/BioGRID) [PMID 32296183]; APP (BioGRID) [PMID 21832049]; BCAR1 (IntAct/BioGRID/HPRD) [PMID 16169070]; BDKRB2 (IntAct/BioGRID) [PMID 28298427]; BLK (IntAct/BioGRID) [PMID 25416956, 29892012, 31515488, 32296183]; CCDC187 (BioGRID) [PMID 32296183]; CRK (IntAct/BioGRID) [PMID 8647432, 17474147]; FYN (IntAct/BioGRID) [PMID 12471123, 25416956, 31515488, 32296183]; GLMN (IntAct/BioGRID) [PMID 32296183]; GPANK1 (IntAct/BioGRID) [PMID 32296183]; GRB2 (IntAct) [PMID 17474147]; LHX8 (IntAct/BioGRID) [PMID 32296183]; LYST (BioGRID) [PMID 11984006]; MYOZ3 (IntAct/BioGRID) [PMID 32296183]; NCK1 (IntAct/BioGRID) [PMID 17474147, 26871637]; NCK2 (IntAct/BioGRID) [PMID 26871637, 31515488]; NF1 (IntAct/BioGRID) [PMID 21653829]; NLGN3 (IntAct/BioGRID) [PMID 25464930]; NPAS2 (IntAct/BioGRID) [PMID 24722188]; NUP155 (IntAct/BioGRID) [PMID 25416956]; OSTF1 (IntAct/BioGRID) [PMID 25416956, 32296183]; PIK3R1 (IntAct) [PMID 17474147]; PIN1 (IntAct/BioGRID) [PMID 32296183].
EFS interacts with PLCG1 (IntAct) [PMID 17474147]; PTK2 (HPRD) [PMID 9750131]; PTK2B (HPRD) [PMID 9750131]; PTPN12 (BioGRID/HPRD) [PMID 9748319]; SH2D3C (IntAct/BioGRID/HPRD) [PMID 16189514, 31515488]; SH3RF2 (IntAct/BioGRID) [PMID 32296183]; SORBS2 (IntAct/BioGRID) [PMID 25416956, 32296183]; SORBS3 (IntAct/BioGRID/HPRD) [PMID 16189514]; SRC (IntAct/BioGRID) [PMID 8647432, 17474147]; TRAPPC6A (IntAct/BioGRID/HPRD) [PMID 16189514, 32296183]; TRIM67 (BioGRID) [PMID 36215168]; TSSK1B (IntAct/BioGRID) [PMID 25416956, 32296183]; UBASH3B (IntAct/BioGRID) [PMID 32296183]; UBC (BioGRID) [PMID 23314748]; YES1 (IntAct/BioGRID) [PMID 32296183]; ZNF417 (IntAct/BioGRID) [PMID 25416956].